# MAPK3 (mitogen-activated protein kinase 3)

Organism: Homo sapiens
Source: GTRD 20.06
Method: at least one ChIP-seq meta-cluster of the factor in the promoter, -1000 to +100 bp from the transcription start site

Bound genes (120):
H2BC21, SNORA31, IKBKB, RNU6-1305P, H4C1, EPN1, RNU4-2, CD55, KIF22, SGF29, TPM4, HSPA1B, ANXA2, LDLR, ENSG00000269968, SNORD12B, FOSL2-AS1, KRT8, DNAJB1, SNORD65, SLC50A1, SNORA63B, ENSG00000255432, MAT2A, GRAMD1B,
B2M, NEAT1, MIR3193, SRSF2, RCC1, H2AC11, ENSG00000271853, ERCC1, NR4A2, S100A11, SLC38A2-AS1, MIR3143, SOD2, PRDX5, AL138963.4, ENSG00000235159, SOCS3-DT, SNORA44, CD68, ZC3H12A, H2BC12, H2AC20, EXOSC6, SNORA61, FLOT1,
SAT1-DT, ABCA7, IER2, PKM, SNORD4B, SLC38A2, VMP1, NUP214, C5orf24, NR4A1, MIR5087, AC010761.1, PATL2, IKBKB-DT, SNAPC5, MIDN, SFPQ, C11orf98, HSPA8, TTC21A, MFSD11, ING1, ACTG1, B4GALT1-AS1, RBCK1,
RGL2, MALAT1, TRMT112, CARS2, ESRRA, MFSD12, AC093484.4, S100A16, HOOK2, GPX1, RBM4, SAT1, MAN2C1, IQCN, EEF1A1, STX10, PGP, HNRNPA1, H2AC12, AC008735.2, PPIA, SLC20A1, SNORD33, EIF4A2, RPL8,
SNORD32A, ENSG00000267598, GAS5, ENSG00000277967, JUNB, PPP1R35-AS1, H2BC11, TPT1, FOSL2, ENSG00000272273, RPL13A, ENSG00000203804, PLSCR1, BKGD, ENSG00000141858, AC020765.2, ACTB, IGF1R, SNORD12, ENSG00000279753
